GABRA4
Homo sapiens, miEAA, miRTarBase mature

microRNAs (12):
hsa-miR-548t-3p, hsa-miR-6511b-3p, hsa-miR-548aa, hsa-miR-6849-3p, hsa-miR-548ap-3p, hsa-miR-136-3p, hsa-miR-4528, hsa-miR-3529-3p, hsa-miR-126-5p, hsa-miR-3065-5p, hsa-miR-4795-3p, hsa-miR-6511a-3p
